A498
Homo sapiens, Harmonizome dataset COSMIC Cell Line Gene CNV Profiles

Set type: cell line
Association: gene-cell line associations by copy number variation of gene across cell lines
Measurement: copy number variation by microarray

Low copy number (2):
- MIR5579 (microRNA 5579)
- MIR708 (microRNA 708)
